Organism: Homo sapiens
Source: MSigDB 2026.2.Hs, Human Phenotype Ontology

Members (10):
APC2 BORCS8 CHD8 CILK1 CRELD1 EIF2S3 MYH8 NSD1 OPHN1 TLK2

Gene set: HP_TALL_CHIN
Tall chin. Increased vertical distance from the vermillion border of the lower lip to the inferior-most point of the chin. [eom:96d8ca16a3c80216, PMID:19125436]
Exact source: HP:0400000
